Organism: Homo sapiens
Source: miEAA, MNDR precursor

microRNAs (2):
- hsa-mir-223
- hsa-mir-16-1

microRNA set: Rheumatic myocarditis
